Organism: Drosophila melanogaster
Source: FlyBase gene groups

Members (3):
- Acp1
- CG7203 (uncharacterized protein)
- CG7214 (uncharacterized protein)

Gene group: Cplcg cuticle protein family (CPLCG)
Identifier: FBgg0001187
Parent terms: subgroup of Cuticle protein families (CP)
